# suramin binding

Organism: Macaca mulatta
Source: Gene Ontology annotations
Aspect: molecular function
Evidence codes: IEA electronic annotation

Binding to suramin, a naphthalenesulfonic acid compound which is used in the treatment of diseases caused by trypanosomes and worms.

Genes annotated directly (1):
- RYR2 (ryanodine receptor 2): enables, IEA

Identifier: GO:0043924
Synonyms: Germanin binding
Parent terms: is a anion binding; is a organic acid binding; is a sulfur compound binding
